# radioulnar synostosis

Organism: Homo sapiens
Source: Harmonizome dataset DISEASES Text-mining Gene-Disease Association Evidence Scores
Set type: disease
Association: gene-disease associations from automated text-mining of biomedical literature
Measurement: association by text-mining

OMIM mapping confirmed by DO. [SN]. (Human Disease Ontology, DOID_9827)

Genes (27):
- ATRNL1 (attractin like 1)
- HOXA11 (homeobox A11)
- SF3B4 (splicing factor 3b subunit 4)
- FGFRL1 (fibroblast growth factor receptor like 1)
- ATRN (attractin)
- EFTUD2 (elongation factor Tu GTP binding domain containing 2)
- TBX4 (T-box transcription factor 4)
- SERPINA6 (serpin family A member 6)
- LRP4 (LDL receptor related protein 4)
- MASP1 (MBL associated serine protease 1)
- GREM1 (gremlin 1, DAN family BMP antagonist)
- BCOR (BCL6 corepressor)
- FGFR2 (fibroblast growth factor receptor 2)
- TBX5 (T-box transcription factor 5)
- FGFR1 (fibroblast growth factor receptor 1)
- LMX1B (LIM homeobox transcription factor 1 beta)
- SEM1 (SEM1 26S proteasome subunit)
- RECQL4 (RecQ like helicase 4)
- IGFBP5 (insulin like growth factor binding protein 5)
- CYP21A2 (cytochrome P450 family 21 subfamily A member 2)
- POR (cytochrome p450 oxidoreductase)
- FGF19 (fibroblast growth factor 19)
- NOG (noggin)
- RUNX2 (RUNX family transcription factor 2)
- ITGB3 (integrin subunit beta 3)
- FGFR3 (fibroblast growth factor receptor 3)
- LDLR (low density lipoprotein receptor)
